Organism: Homo sapiens
Source: Harmonizome dataset Pathway Commons Protein-Protein Interactions
Set type: interacting protein
Association: protein-protein associations from low-throughput or high-throughput protein-protein interaction data
Measurement: association by data aggregation

Genes (21):
NSUN2, NEDD1, CDKN2A, TUBGCP3, AIFM1, TUBGCP2, NEXN, MISP, LGALS3BP, TUBGCP4, UBC, TUBG1, MZT2B, TUBG2, TUBGCP5, TMOD3, PRICKLE3, CDK5RAP2, DYNC1H1, DNAJA1, MZT2A

Set: TUBGCP6
tubulin, gamma complex associated protein 6. The protein encoded by this gene is part of a large multisubunit complex required for microtubule nucleation at the centrosome. [provided by RefSeq, Jul 2008] (NCBI Entrez Gene Database, 85378)
Link: http://www.ncbi.nlm.nih.gov/gene/85378
